CXXC1 (CXXC finger protein 1)
Homo sapiens, ChEA3 tissue library, upper GI

Content: genes co-expressed with the factor in samples of this tissue

Co-expressed genes (300):
MCRIP2P1, UBE2CP1, PPP1R8P1, RPS2P39, MKRN5P, RP11-161H23.10, DIRC1, AC005300.5, RPL7AP71, FGF20, AC004754.3, IL12A, CXXC1P1, TMEM177, ZNF749, RPL36AP13, RPL29P3, B3GALT6, OR1J1, SYT10, NIPA1, PABPC1P4, ZNF805, ANAPC2, DOLPP1,
CSF1, HDAC7, MTND4P13, TNFRSF6B, ZNF547, RILP, PDSS1, TFPI2, RP11-334L9.1, ITGB3BP, RP11-476B13.2, TMEM106C, RP11-677N16.1, GBA2, SUCLG2P2, CDC42BPG, ATP23, MYH16, PRKACA, WWOX, COLGALT1, KRT40, AP3M1, HMGB1P1, TRIM27,
POPDC2, NYNRIN, TMEM259, ATP5MC2P1, DIDO1, RPS2P6, NCDN, AUH, RPL23AP43, CHRNB1, CRAT, UTP20, KIFC2, IFIH1, DCPS, ADAMTS7, ADAP1, CH17-472G23.4, TSSK3, FANCG, IVNS1ABP, ZNF653, TAAR3P, RPS14P8, PLEKHG5,
NPM1P2, ACADVL, CTXN1, ELMO3, CHCHD4, PLEKHH1, INTS14, RAB39A, PNMA6A, RP11-170M17.2, RP11-108B14.4, TZMP1, TMEM250, SEMA3B, ZNF219, DHX16, USP19, LENG1, CEBPG, CHKB, PER1, MMP7, EPHA1, PLD2, CCNK,
RP11-308D16.2, ABCG5, PSKH1, PLXNB2, KRT8P41, RAB5IF, ZNF680, GYPE, AKAP10, WASH4P, PPFIA4, KCNQ4, RIGI, ARL8B, EPS8L2, ARHGEF2, RPS7P6, GLDN, SDR9C7, CPTP, HNRNPAB, NUDT15, ZNF684, WASL, CCL25,
HSF4, EXOC7, AP004290.1, JMJD7, RP11-5A19.5, IQSEC2, RP11-471G13.5, LMNB2, EYA2, INPP5K, OXA1L, CAPN15, SACK1C, RP11-22B23.1, LRRC14, MSL3B, TEP1, ME3, CTDP1, SBF1, CLUH, MARCHF1, AL031664.1, AC007000.10, TVP23CP1,
MED15, S100G, RP11-551L14.7, TAFAZZIN, AC098828.3, RP11-544M22.13, TEPSIN, RPL23AP29, TMEM256-PLSCR3, MACROH2A1, CLIC1P1, IFI27L1, ADGRG6, RP11-480N24.4, TRAF2, LENG8, DCUN1D5, FBXL21P, CKMT1B, OSBP, ZNF20, SLC52A2, UBE2SP2, R3HCC1, ABC13-48559800H2.1,
SLC38A12, RP11-466H18.1, B4GALNT4, SLC25A52, ARRDC1, ITGB1BP1, RP1-179P9.3, RASSF1, ATAD3A, CDK5RAP3, RP11-3K24.3, C1GALT1C1L, GAK, RPL21P23, KLKP1, CH507-42P11.1, ULK3, LONP1, SRRM2, ERBB2, ZBTB7B, ATP2B3, PLEKHG6, GRAMD4, SNRNP70,
NBEAL2, CTD-2528L19.4, ADGRE5, CCNJ, DAB2IP, SMG5, HR, NEK3, IDH3A, IPPK, MARVELD1, ERC1, NAV2, RP11-1212A22.1, CWC22, SDHAP2, TIAM1, STX16-NPEPL1, ZDHHC16, ARHGEF1, SPHK2, CBLN1, ARHGEF11, RUSC1, NAGA,
ACTN4, NLRC5, TSNARE1, CLASRP, TP53I11, RETSAT, PLXNB1, PTPN2, RP11-267M23.6, PKD1P1, OSGIN1, ZZEF1, FBXW5, CEP170B, MEF2A, HOXA4, AC069257.6, HNRNPC, SCAP, STS, GANC, SCNN1B, CENPH, MFAP2, RFC5,
MVD, CXCR5, RP11-80H18.3, LDLR, CALB1, SUPT5H, MST1R, TRIM26, ABR, ATN1, BRINP1, ACCS, RP11-133N21.7, CLTB, IL20RA, GPR88, LCN10, UPF1, DDO, DBNDD1, PCOLCE2, SLC27A4, LRRC45, NTHL1, STRN4,
CMKLR1, SREBF1, RNF26, STK40, OSBPL9, PCGF3, MINK1, CH507-9B2.1, ABHD16B, ABCC3, ZNF98, GSTA9P, FZD3, SPDYE17, ITPR3, LIMK2, TCIM, PSMD3, GFOD2, FZD5, MAP2K2, RNF145, INTS1, FN3KRP, GGT7
